Transcription factor: GMEB1 (glucocorticoid modulatory element binding protein 1)
Species: Homo sapiens
Database: ChEA3 tissue library, lymphatic
Content: genes co-expressed with the factor in samples of this tissue

Co-expressed genes (300):
TCEANC2, ZNF793, ZNF713, ZNF674, PAAF1, BCL11A, RNFT2, ACBD7, GPALPP1, ZNF660, TASL, SLC35E3, METTL2B, MRPS17P1, RP11-307A17.2, QRSL1, BOD1L1, ZNF253, SPC25, MTFMT, ZNF430, GABPB2, CYP20A1, YWHAQP5, P2RX5-TAX1BP3,
NRDE2, FRRS1L, TRIM72, ZNF738, CHD7, SAG, CFAP97D1, NOS1, AC016712.1, ZNF714, DNAAF10, MED1, ZFP14, ARID4B, DDX46, GPR82, C17orf75, RP11-449H3.3, CNOT4, INIP, OPA3, PLA2G2C, TERB1, TMEM68, LYRM7,
CASP2, ZC3H8, ARL17B, DDX18, ZKSCAN3, AC005281.1, RP11-365F18.3, CEP135, HYPK, STAG3L2, SLTM, RP11-804M7.1, TRMT10B, HAP1, ZNF791, PCDHA9, RSBN1L, PPP5D1P, TMEM192, DDX50P1, PCDHA10, SLC60A2, TTF1, MS4A10, RAD54L2,
VPS4B, PDE6A, AL353898.1, CRLF3, ZNF567, ANKRD19P, MTPAP, FAM221A, TREML2, RUNDC1, TCEA1P2, SPACA9, RPP14, PRR23C, RP11-270M14.1, CACNG8, CBX5, ARID4A, ZNF606, SBNO1, ATP1B4, MGC2752, FAABTP, POU2F1, XPNPEP3,
RPS6P20, RP11-503N18.5, L2HGDH, GPATCH11, RP11-382D8.5, WDR17, TMEM78, SLCO1A2, HMGXB4, USF3, AC008686.1, ZNF8, NEK4, ZNF7, NANOG, HNRNPA1P54, UTP23, SPINK9, ZNF726, BPTF, PHACTR1, SH3KBP1, ARHGAP42P4, POLR3K, ZSCAN12,
SLC28A2, KDM5A, RP11-809N15.3, ZNF675, PRR19, TMEM130, BNIP3P28, HDIP1, AGBL4, UIMC1, PRR27, KIF6, AC074019.2, PEX26, SYNRG, UQCRHL, RP1-34L19.1, CTC-281F24.3, LRTOMT, CNTRL, ORC4, SP110, RP11-362F19.2, NIPBL, HRK,
SLC5A10, KCNA7, RP11-339B9.1, PRKCB, C2orf81, RSF1, RILPL2, TUT4, NPFFR1, ZNF568, ZNF737, NSD1, CCDC174, RHBG, CD180, ZNF556, CTB-159G17.3, KIAA1210, ZNF527, CTC-479C5.12, CYP4F8, C2orf68, ZNF397, EFCAB5, PRRC2C,
ZBTB3, DNAJC7, NEMF, ZNF221, CA6, TRIM38, ZNF141, CNNM2, DISP2, NME6, CRX, KLC3, CTC-539A10.7, CMB9-22P13.1, ARID1A, ZNF766, RRP15, CDC40, MPV17L, CDHR4, ZNF790, MED28, UBXN2A, ZNF492, UPF2,
RP11-586D19.1, RNGTT, DHFR2, ERICH1, GSDMA, ZNF506, CD300LD, RPL21P129, XKR9, MEIOC, THRAP3, NDE1P2, KRABD5, RP11-209M4.1, C2CD3, PPHLN1, STRBP, ATRX, AL354828.1, RP11-346I3.2, ZNF268, PCMTD1P7, CEACAM22P, GDF11, ZNF585A,
SLC6A20, HNRNPA1P40, RP5-1000K24.2, MPLKIP, R3HDM1, SRFBP1, ZNF585B, RPLP0P2, CRYBB2P1, TMEM154, RBM22P2, MPHOSPH8, RP13-93L13.2, TNRC6B, ANKRD12, BRD10, PPIAL4G, POLR1G, HMGB1P39, RP11-2I17.1, RP11-805L22.2, ZNF439, LRRC57, TMEM52B, TUNAR,
ZNF445, RAD51D, SINHCAF, NBR2, KCNN1, HMGB1P5, RP11-77H9.1, CTD-2287O16.1, IRF2, CHD2, ZNF554, CTD-2521M24.4, RP11-613F7.1, DCLRE1C, ZNF382, ETF1P2, ST18, GPATCH8, ZNF226, TLR6, ZNF526, PCDHB1, RP11-566K19.12, TNR, RSKR,
ZBTB8A, ZNF396, ESCO1, ANKRD44, RIPPLY3, ZNF549, PIK3CG, BCAS4, EIF2S2P4, CENPC, RSBN1, GABRG3, PMCHL1, WDR20, RPS20P22, LPAR5, CFAP107, OR4F13P, SMARCC1, VTI1A, BNIP3P37, NCOA3, ARL11, TSPAN10, AGO3
